GTP 3',8'-cyclase activity
Arabidopsis thaliana, Gene Ontology annotations

Catalysis of the reaction: GTP=(8S)-3',8-cyclo-7,8-dihydroguanosine 5'-triphosphate.

Identifier: GO:0061798
Parent terms: is a carbon-carbon lyase activity
Aspect: molecular function
Evidence codes: IBA biological aspect of ancestor; IEA electronic annotation

Genes annotated directly (1):
- CNX2 (cofactor of nitrate reductase and xanthine dehydrogenase 2): enables, IEA; IBA
